Organism: Homo sapiens
Source: Harmonizome dataset GO Biological Process Annotations 2015
Set type: biological process

Genes (90):
PTGES CYP2A13 CBR1 CYP4F3 CYP4F22 PNPLA8 EDN2 PTGES3 HPGD ALOX5AP RNPEP SYK GGT7 PTGDS CYP2A7 RNPEPL1 CYP2C19 PTGS1 PTGR1 PLA2G4C CD74 MGST2 PTGR2 GGT6 GPX4
CYP2U1 SPHK1 PLA2G4F MAPKAPK2 CYP1A1 CYP4A11 CYP2E1 GPX1 CYP2B6 ALOX15 AOPEP PLA2G10 TLR2 CYP1B1 GGTLC1 ALOX12 MGLL GGT1 CYP2A6 ALOX5 PLA2G4A CYP2J2 GGT5 CYP4F8 EDN1
DAGLB CYP1A2 GGTLC2 LTC4S ALOXE3 DPEP1 ALOX12B PTGIS PRG3 CYP2C9 CYP2F1 AKR1C3 PRXL2B SSTR4 PDPN AKR1C2 CYP2C18 HPGDS CYP2S1 EPHX2 PTGS2 TBXAS1 ACOX1 LTA4H CYP4F2
PLA2G5 PLA2G1B DAGLA NCF1 CYP2D6 ALOX15B MIF PTGES2 FCER1A CYP2C8 ABCC1 FADS1 TNFRSF1A CYP4F12 PLA2G3

Set: fatty acid derivative metabolic process
The chemical reactions and pathways involving fatty acid derivative. (Gene Ontology, GO_1901568)
Link: http://amigo.geneontology.org/amigo/term/GO:1901568
